Organism: Drosophila melanogaster
Source: Gene Ontology annotations
Aspect: molecular function
Evidence codes: IEA electronic annotation; ISS sequence or structural similarity

Genes annotated directly (4):
- Fatp1 (Fatty acid transport protein 1): enables, IEA
- Fatp2 (Fatty acid transport protein 2): enables, ISS
- Fatp3 (Fatty acid transport protein 3): enables, IEA
- Acsf3 (Acyl-CoA synthetase family member 3): enables, ISS

GO term: very long-chain fatty acid-CoA ligase activity
Catalysis of the reaction: a very long-chain fatty acid + ATP + CoA = a very long-chain fatty acyl-CoA + AMP + diphosphate. A very long-chain fatty acid has an aliphatic tail containing more than 22 carbons.
Identifier: GO:0031957
Synonyms: very-long-chain fatty acid-CoA ligase activity; very-long-chain-fatty-acid-CoA ligase activity
Parent terms: is a fatty acid-CoA ligase activity
